# oxidoreductase activity, acting on a sulfur group of donors, NAD(P) as acceptor

Organism: Danio rerio
Source: Gene Ontology annotations
Aspect: molecular function
Evidence codes: IEA electronic annotation

Catalysis of an oxidation-reduction (redox) reaction in which a sulfur-containing group acts as a hydrogen or electron donor and reduces NAD or NADP.

Genes annotated directly (3):
- gsr (glutathione-disulfide reductase): enables, IEA
- txnrd2.2 (thioredoxin reductase 2, tandem duplicate 2): enables, IEA
- txnrd3 (thioredoxin reductase 3): enables, IEA

Further genes annotated to more specific terms (5):
txndc17, selenot1a, ifi30a, nxn, selenot2

Identifier: GO:0016668
Synonyms: oxidoreductase activity, acting on NADH or NADPH, disulfide as acceptor; oxidoreductase activity, acting on NADH or NADPH, disulphide as acceptor; oxidoreductase activity, acting on sulphur group of donors, NAD or NADP as acceptor
Parent terms: is a oxidoreductase activity, acting on a sulfur group of donors
Child terms with annotated genes: glutathione-disulfide reductase (NADPH) activity (1); protein-disulfide reductase [NAD(P)H] activity (7)
